GO0006383 transcription from rna polymerase iii promoter
Mus musculus, miEAA, miRWalk GO mature

microRNAs (1):
mmu-let-7b-5p
